Organism: Mus musculus
Source: Enrichr library MGI Mammalian Phenotype 2017
Set type: genes associated with a phenotype

Genes (13):
- Hbegf (heparin-binding EGF-like growth factor)
- Hhex (hematopoietically expressed homeobox)
- Pdlim7 (PDZ and LIM domain 7)
- Arid2 (AT-rich interaction domain 2)
- Erbb3 (erb-b2 receptor tyrosine kinase 3)
- Sirt1 (sirtuin 1)
- Ntf3 (neurotrophin 3)
- Adam17 (a disintegrin and metallopeptidase domain 17)
- Ift140 (intraflagellar transport 140)
- Hey2 (hairy/enhancer-of-split related with YRPW motif 2)
- Tgfb2 (transforming growth factor, beta 2)
- Rxra (retinoid X receptor alpha)
- Fgfrl1 (fibroblast growth factor receptor-like 1)

Gene list: MP:0002745 abnormal atrioventricular valve morphology
